Set: PMC3092273__F1
Species: Homo sapiens
Database: Harmonizome dataset PFOCR Pathway Figure Associations 2024
Description: Complementary signaling pathways activated in human cancer cells (Pathway Figure Optical Character Recognition, )
Study: PMC3092273
Link: https://pfocr.wikipathways.org/figures/PMC3092273__F1.html
Set type: pathway
Association: protein-pathway associations extracted from figures in published literature
Measurement: association by literature curation

Genes (9):
- TSC1 (TSC complex subunit 1)
- MTOR (mechanistic target of rapamycin kinase)
- PTEN (phosphatase and tensin homolog)
- PDK1 (pyruvate dehydrogenase kinase 1)
- PLD1 (phospholipase D1)
- RHEB (Ras homolog, mTORC1 binding)
- IGF1 (insulin like growth factor 1)
- MYC (MYC proto-oncogene, bHLH transcription factor)
- TSC2 (TSC complex subunit 2)
